GO term: lymphocyte mediated immunity
Species: Bos taurus
Database: Gene Ontology annotations
Description: Any process involved in the carrying out of an immune response by a lymphocyte.
Identifier: GO:0002449
Parent terms: is a leukocyte mediated immunity
Child terms with annotated genes: natural killer cell mediated immunity (28); T cell mediated immunity (15); B cell mediated immunity (34)
Aspect: biological process
Evidence codes: IEA electronic annotation

Genes annotated directly (1):
- LYST (lysosomal trafficking regulator): involved in, IEA

Further genes annotated to more specific terms (73):
- ZP3 (zona pellucida glycoprotein 3)
- LOC616002 (membrane cofactor protein)
- FCGR3A (Fc fragment of IgG, low affinity IIIa, receptor (CD16a))
- MSH2 (mutS homolog 2)
- A0A3Q1LKV0
- FCGR2A (Fc fragment of IgG receptor IIa)
- C5 (complement C5)
- RNF168 (ring finger protein 168)
- VAMP8 (vesicle associated membrane protein 8)
- HCST (hematopoietic cell signal transducer)
- C2 (complement C2)
- C4A (complement component 4A)
- CD8A (CD8 subunit alpha)
- TRAF3IP2 (TRAF3 interacting protein 2)
- KLRD1 (killer cell lectin-like receptor subfamily D, member 1)
- A0A3Q1M3L6
- A0A3Q1NAG4
- AIRE (autoimmune regulator)
- BATF (basic leucine zipper ATF-like transcription factor)
- LOC100336795 (UL16-binding protein 3)
- ULBP21 (UL16 binding protein 21)
- LOC100848575 (killer cell lectin-like receptor subfamily E member 1)
- G3N1H5
- G3N2K2
- CD19 (CD19 molecule)
- CEBPG (CCAAT enhancer binding protein gamma)
- LOC513869 (NKG2-A/NKG2-B type II integral membrane protein)
- EMP2 (epithelial membrane protein 2)
- ULBP13 (UL16 binding protein 13)
- RNF8 (ring finger protein 8)
- NECTIN2 (nectin cell adhesion molecule 2)
- PIK3CB (phosphatidylinositol-4,5-bisphosphate 3-kinase catalytic subunit beta)
- C4BPA (complement component 4 binding protein alpha)
- CD226 (CD226 molecule)
- G3X7K3
- NKG2C (NKG2C protein)
- NFKBIZ (NFKB inhibitor zeta)
- CARD9 (caspase recruitment domain family member 9)
- VAV1 (vav guanine nucleotide exchange factor 1)
- CD46 (CD46 molecule)
- KLRC1 (killer cell lectin-like receptor subfamily C, member 1)
- STX11 (syntaxin 11)
- C1QA (complement C1q A chain)
- FCGR1A (Fc gamma receptor Ia)
- G3N148
- NKG7 (natural killer cell granule protein 7)
- FCGR2B (Fc gamma receptor IIb)
- CD40 (CD40 molecule)
- G3MXG6
- GRB2 (growth factor receptor bound protein 2)
- CTSH (cathepsin H)
- C3 (complement C3)
- LOC783508 (UL16-binding protein 27-like)
- CD70 (CD70 molecule)
- C1S (complement C1s)
- MYO1G (myosin IG)
- ULBP17 (UL16-binding protein 17)
- ARL8B (ADP ribosylation factor like GTPase 8B)
- STXBP2 (syntaxin binding protein 2)
- CD81 (CD81 molecule)
- PLEKHM2 (pleckstrin homology and RUN domain containing M2)
- NBN (nibrin)
- LOC104968484 (immunoglobulin heavy variable 4-59)
- CORO1A (coronin 1A)
- KIF5B (kinesin family member 5B)
- LOC101905403 (killer cell lectin-like receptor subfamily I member 1)
- FCER1G (Fc epsilon receptor Ig)
- PRF1 (perforin 1)
- A0A3Q1M667
- A0A3Q1LPG0
- EXOSC3 (exosome component 3)
- JAG1 (jagged canonical Notch ligand 1)
- C1QB (complement C1q B chain)
